Set: ces2
Organism: Homo sapiens
Source: Harmonizome dataset GeneRIF Biological Term Annotations
Set type: biological term
Association: gene-biological term associations from literature-supported statements describing functions of genes
Measurement: association by literature curation
carboxylesterase 2. This gene encodes a member of the carboxylesterase large family. The family members are responsible for the hydrolysis or transesterification of various xenobiotics, such as cocaine and heroin, and endogenous substrates with ester, thioester, or amide bonds. They may participate in fatty acyl and cholesterol ester metabolism, and may play a role in the blood-brain barrier system. The protein encoded by this gene is the major intestinal enzyme and functions in intestine drug clearance. Alternatively spliced transcript variants have been found for this gene.[provided by RefSeq, Oct 2010] (NCBI Entrez Gene Database, 8824)

Genes (5):
CES1 CES2 GUSB TFF1 UGT1A1
